Organism: Homo sapiens
Source: miEAA, miRTarBase mature

microRNAs (1):
hsa-miR-335-5p

microRNA set: RGPD8
